Organism: Homo sapiens
Source: Enrichr library HMDB Metabolites
Set type: enzymes and proteins linked to a metabolite
Resource: http://www.hmdb.ca/downloads

Genes (109):
- BEST1 (bestrophin 1)
- SLC12A4 (solute carrier family 12 member 4)
- CLCN4 (Cl-/H+ antiporter 4)
- GLRA4 (glycine receptor alpha 4 (pseudogene))
- GABRP (gamma-aminobutyric acid type A receptor subunit pi)
- GRM5 (glutamate metabotropic receptor 5)
- GOPC (golgi associated PDZ and coiled-coil motif containing)
- GLRA3 (glycine receptor alpha 3)
- FXYD1 (FXYD domain containing ion transport regulator 1)
- ANO3 (anoctamin 3)
- CLIC3 (CLIC family member 3)
- TTYH1 (tweety family member 1)
- SLC5A7 (solute carrier family 5 member 7)
- GABRB2 (gamma-aminobutyric acid type A receptor subunit beta2)
- CLCA2 (chloride channel accessory 2)
- CLCNKA (chloride voltage-gated channel Ka)
- KCNE3 (potassium voltage-gated channel subfamily E regulatory subunit 3)
- ANO8 (anoctamin 8)
- SLC6A19 (solute carrier family 6 member 19)
- SLC12A7 (solute carrier family 12 member 7)
- PDZK1 (PDZ domain containing 1)
- CTSC (cathepsin C)
- CLIC1 (CLIC family member 1)
- AMY1A (amylase alpha 1A)
- GABRR2 (gamma-aminobutyric acid type A receptor subunit rho2)
- TTYH2 (tweety family member 2)
- ANO9 (anoctamin 9)
- DEFB104A (defensin beta 104A)
- SLC43A2 (solute carrier family 43 member 2)
- NPR3 (natriuretic peptide receptor 3)
- GABRR1 (gamma-aminobutyric acid type A receptor subunit rho1)
- SLC29A4 (solute carrier family 29 member 4)
- GABRE (gamma-aminobutyric acid type A receptor subunit epsilon)
- FXYD3 (FXYD domain containing ion transport regulator 3)
- BEST3 (bestrophin 3)
- ANO4 (anoctamin 4)
- GLRB (glycine receptor beta)
- CLCN5 (Cl-/H+ antiporter 5)
- GLRA2 (glycine receptor alpha 2)
- GSTT1 (glutathione S-transferase theta 1)
- TTYH3 (tweety family member 3)
- ANO7 (anoctamin 7)
- BSND (barttin CLCNK type accessory subunit beta)
- CLCN2 (chloride voltage-gated channel 2)
- GABRB3 (gamma-aminobutyric acid type A receptor subunit beta3)
- SLC26A5 (solute carrier family 26 member 5)
- NOX3 (NADPH oxidase 3)
- SLC26A4 (solute carrier family 26 member 4)
- PRMT3 (protein arginine methyltransferase 3)
- ANO6 (anoctamin 6)
- ANO10 (anoctamin 10)
- OXSR1 (oxidative stress responsive kinase 1)
- SLC26A9 (solute carrier family 26 member 9)
- GABRG2 (gamma-aminobutyric acid type A receptor subunit gamma2)
- GABRG1 (gamma-aminobutyric acid type A receptor subunit gamma1)
- SLC12A5 (solute carrier family 12 member 5)
- SLC1A7 (solute carrier family 1 member 7)
- ACE (angiotensin I converting enzyme)
- KCNT2 (potassium sodium-activated channel subfamily T member 2)
- ACE2 (angiotensin converting enzyme 2)
- ANO5 (anoctamin 5)
- SGK1 (serum/glucocorticoid regulated kinase 1)
- AMY2B (amylase alpha 2B)
- WNK4 (WNK lysine deficient protein kinase 4)
- CLCN6 (Cl-/H+ antiporter 6)
- GLRA1 (glycine receptor alpha 1)
- BEST2 (bestrophin 2)
- SLC5A8 (solute carrier family 5 member 8)
- AMY2A (amylase alpha 2A)
- SLC12A1 (solute carrier family 12 member 1)
- GABRG3 (gamma-aminobutyric acid type A receptor subunit gamma3)
- SLC26A10P (solute carrier family 26 member 10, pseudogene)
- GABRA2 (gamma-aminobutyric acid type A receptor subunit alpha2)
- SLC26A8 (solute carrier family 26 member 8)
- CLCN7 (Cl-/H+ antiporter 7)
- CLCNKB (chloride voltage-gated channel Kb)
- SLC12A8 (solute carrier family 12 member 8)
- GABRQ (gamma-aminobutyric acid type A receptor subunit theta)
- CLIC6 (CLIC family member 6)
- GABRA6 (gamma-aminobutyric acid type A receptor subunit alpha6)
- GABRA4 (gamma-aminobutyric acid type A receptor subunit alpha4)
- CFTR (CF transmembrane conductance regulator)
- KCNQ1 (potassium voltage-gated channel subfamily Q member 1)
- KCNT1 (potassium sodium-activated channel subfamily T member 1)
- SLC12A6 (solute carrier family 12 member 6)
- CLIC5 (CLIC family member 5)
- SLC12A2 (solute carrier family 12 member 2)
- GABRA3 (gamma-aminobutyric acid type A receptor subunit alpha3)
- GABRB1 (gamma-aminobutyric acid type A receptor subunit beta1)
- GABRD (gamma-aminobutyric acid type A receptor subunit delta)
- CLIC4 (CLIC family member 4)
- CLCA4 (chloride channel accessory 4)
- HCN2 (hyperpolarization activated cyclic nucleotide gated potassium and sodium channel 2)
- CLCC1 (chloride channel CLIC like 1)
- PRMT5 (protein arginine methyltransferase 5)
- CLCN1 (chloride voltage-gated channel 1)
- ANO1 (anoctamin 1)
- ANO2 (anoctamin 2)
- BEST4 (bestrophin 4)
- CLCN3 (Cl-/H+ antiporter 3)
- SLC12A3 (solute carrier family 12 member 3)
- GABRA5 (gamma-aminobutyric acid type A receptor subunit alpha5)
- SUT2
- CLIC2 (CLIC family member 2)
- CLNS1A (chloride nucleotide-sensitive channel 1A)
- GABRA1 (gamma-aminobutyric acid type A receptor subunit alpha1)
- SLC26A3 (solute carrier family 26 member 3)
- SLC4A10 (solute carrier family 4 member 10)
- WNK1 (WNK lysine deficient protein kinase 1)

Gene list: Chlorine (HMDB00492)
